Organism: Homo sapiens
Source: Harmonizome dataset DGIdb Drug Targets 2026
Set type: drug
Association: protein-drug associations by data aggregation and curation
Measurement: association by data aggregation

Genes (7):
- IAPP (islet amyloid polypeptide)
- CHRNA2 (cholinergic receptor nicotinic alpha 2 subunit)
- RYR1 (ryanodine receptor 1)
- SLCO1B1 (solute carrier organic anion transporter family member 1B1)
- HTR3A (5-hydroxytryptamine receptor 3A)
- CHRM2 (cholinergic receptor muscarinic 2)
- ABCB1 (ATP binding cassette subfamily B member 1)

Set: ROCURONIUM
A 5alpha-androstane compound having 3alpha-hydroxy-, 17beta-acetoxy-, 2beta-morpholino- and 16beta-N-allyllyrrolidinium substituents. (Chemical Entities of Biological Interest Ontology, CHEBI_8884)
Link: https://dgidb.org/results?searchType=drug&searchTerms=ROCURONIUM
